Organism: Mus musculus
Source: CellMarker 2.0
Tissue: Blood vessel
Condition: normal

Marker genes (11):
- Cxcl1 (C-X-C motif chemokine ligand 1): experiment (PMID 31685620)
- Cxcl10 (C-X-C motif chemokine ligand 10): experiment (PMID 31685620)
- Cxcl11 (chemokine (C-X-C motif) ligand 11): experiment (PMID 31685620)
- Cxcl2 (C-X-C motif chemokine ligand 2): experiment (PMID 31685620)
- IL-12: experiment (PMID 31685620)
- IL-23a: experiment (PMID 31685620)
- Il12a (interleukin 12a): experiment (PMID 31685620)
- Il18 (interleukin 18): experiment (PMID 31685620)
- Il6 (interleukin 6): experiment (PMID 31685620)
- Nos2 (nitric oxide synthase 2, inducible): experiment (PMID 34142149)
- Tnf (tumor necrosis factor): experiment (PMID 31685620)

Cell type: M1 macrophage, Blood vessel
Cell Ontology: CL:0000863
Papers: RIP1 kinase mediates angiogenesis by modulating macrophages in experimental neovascularization. Proceedings of the National Academy of Sciences of the United States of America 2019 (PMID 31685620) | Efficacy and limitations of senolysis in atherosclerosis. Cardiovascular research 2021 (PMID 34142149)
